PENK (Homo sapiens): relations recorded in MSigDB transcription factor motif sets

PENK has its expression controlled by ATF4; CREB1; FOXO4; GATA1; GATA3; MAZ; NR1H4; VSX1.